# EPI-2488-1 (TRIB3)

Organism: Homo sapiens
Source: Harmonizome dataset NURSA Protein Complexes
Set type: protein complex
Association: protein-protein complex associations by identification of protein in complex recovered using IP-MS
Measurement: protein complex by immuno-precipitation followed by mass spectrometry

Genes (84):
ACTG1, ASAP2, ATP2B1, CCAR2, CCT6A, CDC5L, CDH8, CLCF1, DCD, DDB1, DDX21, DDX39A, DDX5, DSG1, DSP, EEF1A1, EEF1G, EEF2, EFCAB7, ENO1, EPRS1, EXOSC10, EXOSC9, FCHSD2, FHL3,
FLNA, GAPDH, GTF2I, HNRNPK, HNRNPM, HNRNPU, HSP90AB1, HSPA1A, HSPA1L, HSPA5, HSPA6, HSPA8, HSPB1, IRAG2, JUP, LARS1, LMNA, LYZ, MAD1L1, MATR3, METTL3, MKI67, MTHFS, MTREX, NDRG1,
NOP2, NUCLEOLIN, NUMA1, PARP1, PCBP1, PCBP2, PHKG2, PLA2G4B, POLDIP3, PRDX2, PRPF19, PTBP1, RAB37, RBBP5, RBM25, RBM26, RBM39, RPL7, RPLP0, RPS4X, RUVBL1, RUVBL2, SHOC1, SYNE2, TCP1,
TOP2A, TRIB3, TRIM21, TRIP13, TUBA1C, TUBB, TUBB4B, UBQLN1, VIM
